Organism: Mus musculus
Source: Gene Ontology annotations
Aspect: biological process
Evidence codes: IBA biological aspect of ancestor; IDA direct assay; IEA electronic annotation; IMP mutant phenotype; ISO sequence orthology

Genes annotated directly (6):
- Rpe (ribulose-5-phosphate-3-epimerase): involved in, IBA; ISO; IEA
- Rpia (ribose 5-phosphate isomerase A): involved in, IEA; IBA; ISO
- Shpk (sedoheptulokinase): involved in, IDA PMID:22682222; IBA
- Tktl2 (transketolase-like 2): involved in, IEA
- Tkt (transketolase): involved in, IMP PMID:32295803; IBA; ISO; IEA
- Taldo1 (transaldolase 1): involved in, IBA; ISO; IEA

GO term: pentose-phosphate shunt, non-oxidative branch
The branch of the pentose-phosphate shunt which does not involve oxidation reactions. It comprises a series of sugar phosphate interconversions, starting with ribulose 5-P and producing fructose 6-P and glyceraldehyde 3-P.
Identifier: GO:0009052
Synonyms: pentose phosphate pathway, non-oxidative branch; pentose phosphate shunt, non-oxidative branch; pentose-phosphate pathway, non-oxidative branch
Parent terms: is a generation of precursor metabolites and energy; is a glyceraldehyde-3-phosphate metabolic process; part of pentose-phosphate shunt
